external side of plasma membrane
Rattus norvegicus, Gene Ontology annotations

The leaflet of the plasma membrane that faces the extracellular side of the cell, including any protein embedded in, attached to, or peripherally associated with it.

Identifier: GO:0009897
Synonyms: external leaflet of plasma membrane; outer surface of cytoplasmic membrane
Parent terms: is a side of membrane; part of plasma membrane; part of cell surface
Child terms with annotated genes: extrinsic component of external side of plasma membrane (2); external side of apical plasma membrane (6)
Aspect: cellular component
Evidence codes: IBA biological aspect of ancestor; IDA direct assay; IEA electronic annotation; ISO sequence orthology; ISS sequence or structural similarity; TAS traceable author statement

Genes annotated directly (57):
- Adam30 (ADAM metallopeptidase domain 30): is active in, IBA | located in, IEA
- Agap2 (ArfGAP with GTPase domain, ankyrin repeat and PH domain 2): located in, IDA PMID:21847098
- Akp3 (alkaline phosphatase 3, intestine, not Mn requiring): located in, IDA PMID:7744844
- Alpi (alkaline phosphatase, intestinal): located in, IDA PMID:7744844
- Art2b (ADP-ribosyltransferase 2b): located in, ISS
- Capn2 (calpain 2): located in, IDA PMID:9299163
- Ccr1 (C-C motif chemokine receptor 1): located in, IDA (part of neuron of the dorsal spinal cord) PMID:15764707; ISO
- Cd14 (CD14 molecule): is active in, IBA; ISO | located in, ISS; IEA; ISO
- Cd24 (CD24 molecule): is active in, IBA; ISO | located in, IDA PMID:9038707; ISO
- Cd34 (CD34 molecule): located in, ISS; ISO
- Cd4 (Cd4 molecule): is active in, IBA | located in, IDA PMID:3159821; IEA; ISO
- Clec14a (C-type lectin domain containing 14A): is active in, IBA; IEA; ISO
- Cntfr (ciliary neurotrophic factor receptor): is active in, IBA; ISO | located in, ISS
- Ctsb (cathepsin B): located in, IDA PMID:2432075; ISO
- Ctsl (cathepsin L): located in, IDA PMID:19284293; ISO
- Cxcr3 (C-X-C motif chemokine receptor 3): is active in, IBA | located in, IDA PMID:16434036; IEA; ISO
- Ece1 (endothelin converting enzyme 1): located in, IDA PMID:9449382; ISO
- Epor (erythropoietin receptor): is active in, IBA | located in, IDA PMID:21649646
- Fas (Fas cell surface death receptor): is active in, IBA | located in, IDA PMID:17195944; ISO
- Fgf8 (fibroblast growth factor 8): located in, IDA PMID:9531542
- Gfra1 (GDNF family receptor alpha 1): is active in, IBA | located in, IDA PMID:16086681
- Glra1 (glycine receptor, alpha 1): located in, IDA PMID:17145751; ISO
- Gp2 (glycoprotein 2): located in, IDA PMID:1999417; ISO
- Gria1 (glutamate ionotropic receptor AMPA type subunit 1): located in, IDA PMID:12390532; IDA PMID:19674091
- Gria2 (glutamate ionotropic receptor AMPA type subunit 2): located in, IDA PMID:19674091
- Htr2c (5-hydroxytryptamine receptor 2C): located in, IDA PMID:1373499
- Hyal5 (hyaluronoglucosaminidase 5): located in, IEA
- Igsf21 (immunoglobin superfamily, member 21): located in, ISS; IEA; ISO
- Il1rl1 (interleukin 1 receptor-like 1): located in, IDA PMID:8131748; IEA; ISO
- Insr (insulin receptor): located in, IDA (part of hippocampal neuron; part of dendrite membrane) PMID:19188609
- Itga1 (integrin subunit alpha 1): located in, IDA PMID:14991844; IDA PMID:17109120; IEA; ISO
- Kcnj3 (potassium inwardly-rectifying channel, subfamily J, member 3): located in, IDA PMID:11561006
- Kcnj5 (potassium inwardly-rectifying channel, subfamily J, member 5): located in, IDA PMID:11561006
- Kcnma1 (potassium calcium-activated channel subfamily M alpha 1): located in, IDA PMID:16045448; IEA; ISO
- Kit (KIT proto-oncogene receptor tyrosine kinase): located in, IDA PMID:7536501; ISO
- Klre1 (killer cell lectin like receptor E1): located in, IEA
- Krt18 (keratin 18): located in, IDA PMID:9353322
- Lrp2 (LDL receptor related protein 2): located in, ISS; ISO
- Ly6g5b (lymphocyte antigen 6 family member G5B): colocalizes with, IBA; IEA | located in, ISO
- Ly6g5c (lymphocyte antigen 6 family member G5C): colocalizes with, IBA | located in, ISO
- Ly6g6d (lymphocyte antigen 6 family member G6D): colocalizes with, IBA | located in, ISO
- Map3k5 (mitogen-activated protein kinase kinase kinase 5): located in, IDA PMID:12786973
- Musk (muscle associated receptor tyrosine kinase): located in, IDA PMID:17011580
- Ngfr (nerve growth factor receptor): located in, IDA PMID:9521535
- P2ry12 (purinergic receptor P2Y12): located in, IDA PMID:11196645
- Pecam1 (platelet and endothelial cell adhesion molecule 1): is active in, IBA; ISO | located in, ISO
- Plppr4 (phospholipid phosphatase related 4): located in, IDA PMID:12730698
- Rnpep (arginyl aminopeptidase): located in, IDA PMID:9405297
- Rtn4r (reticulon 4 receptor): located in, ISS; ISO
- Rtn4rl2 (reticulon 4 receptor-like 2): is active in, IBA | located in, IDA PMID:12694398
- Selp (selectin P): is active in, IBA | located in, IDA PMID:14963004; ISO
- Slc1a1 (solute carrier family 1 member 1): located in, IDA PMID:26092725
- Spn (sialophorin): is active in, IBA; ISO | located in, ISO
- Stab2 (stabilin 2): located in, IDA PMID:12181351
- Tgfbr3 (transforming growth factor beta receptor 3): located in, TAS PMID:1333192; IEA; ISO
- Tnf (tumor necrosis factor): located in, IDA PMID:12622907; ISO
- Trpv1 (transient receptor potential cation channel, subfamily V, member 1): located in, IDA (part of neuron of the dorsal spinal cord) PMID:15764707

Genes annotated directly: is active in, IBA | located in, ISO (43):
- Il13ra2 (interleukin 13 receptor subunit alpha 2)
- Ada (adenosine deaminase)
- Cd79b (CD79b molecule)
- Cd86 (CD86 molecule)
- Cd80 (Cd80 molecule)
- Adam29 (ADAM metallopeptidase domain 29)
- Cd163 (CD163 molecule)
- Fcgr1a (Fc gamma receptor 1A)
- Klrk1 (killer cell lectin like receptor K1)
- Fcrl6 (Fc receptor-like 6)
- Tnfrsf4 (TNF receptor superfamily member 4)
- Cd48 (Cd48 molecule)
- Osmr (oncostatin M receptor)
- Cd28 (Cd28 molecule)
- Cxcr4 (C-X-C motif chemokine receptor 4)
- Icoslg (inducible T-cell co-stimulator ligand)
- Clec12b (C-type lectin domain family 12, member B)
- Ms4a2 (membrane spanning 4-domains A2)
- Cd200r1 (CD200 receptor 1)
- Cd209d (CD209d molecule)
- Tnfrsf18 (TNF receptor superfamily member 18)
- Plet1 (placenta expressed transcript 1)
- Cd200r1l (CD200 receptor 1-like)
- Slamf7 (SLAM family member 7)
- Fcgr2b (Fc gamma receptor 2B)
- Tfr2 (transferrin receptor 2)
- Clec2d (C-type lectin domain family 2, member D)
- Adam24 (ADAM metallopeptidase domain 24)
- Il7r (interleukin 7 receptor)
- Sell (selectin L)
- Cd22 (CD22 molecule)
- Cd274 (CD274 molecule)
- Cd276 (Cd276 molecule)
- Fcer1g (Fc epsilon receptor Ig)
- Cxcr5 (C-X-C motif chemokine receptor 5)
- Hfe (homeostatic iron regulator)
- Il2rb (interleukin 2 receptor subunit beta)
- Fcer1a (Fc epsilon receptor Ia)
- Fcgr3a (Fc gamma receptor 3A)
- Cd8a (CD8 subunit alpha)
- Il6st (interleukin 6 cytokine family signal transducer)
- Ccr2 (C-C motif chemokine receptor 2)
- Atp6ap2 (ATPase H+ transporting accessory protein 2)

Genes annotated directly: located in, IEA; ISO (44):
- Cxcl9 (C-X-C motif chemokine ligand 9)
- Calr (calreticulin)
- Tnfrsf9 (TNF receptor superfamily member 9)
- Tmc1 (transmembrane channel-like 1)
- Umodl1 (uromodulin-like 1)
- Abca1 (ATP binding cassette subfamily A member 1)
- Amot (angiomotin)
- Folr2 (folate receptor beta)
- Mcam (melanoma cell adhesion molecule)
- Cdh5 (cadherin 5)
- Itga2 (integrin subunit alpha 2)
- Flot1 (flotillin 1)
- Clec4m (C-type lectin domain family 4 member M)
- S1pr1 (sphingosine-1-phosphate receptor 1)
- Vcam1 (vascular cell adhesion molecule 1)
- Thbs1 (thrombospondin 1)
- Ano1 (anoctamin 1)
- Cd19 (CD19 molecule)
- Itgb3 (integrin subunit beta 3)
- Itgav (integrin subunit alpha V)
- Folr1 (folate receptor alpha)
- Abcg1 (ATP binding cassette subfamily G member 1)
- Trpm8 (transient receptor potential cation channel, subfamily M, member 8)
- Itga5 (integrin subunit alpha 5)
- Itgax (integrin subunit alpha X)
- Itgal (integrin subunit alpha L)
- Ptprc (protein tyrosine phosphatase, receptor type, C)
- Lag3 (lymphocyte activating 3)
- Dnai2 (dynein, axonemal, intermediate chain 2)
- Itga2b (integrin subunit alpha 2b)
- Astn1 (astrotactin 1)
- Bmpr1a (bone morphogenetic protein receptor type 1A)
- Itgb6 (integrin subunit beta 6)
- Scube1 (signal peptide, CUB domain and EGF like domain containing 1)
- Tas2r118 (taste receptor, type 2, member 118)
- P2rx1 (purinergic receptor P2X 1)
- Cd9 (CD9 molecule)
- Fgb (fibrinogen beta chain)
- Itgae (integrin subunit alpha E)
- Dag1 (dystroglycan 1)
- Slc2a4 (solute carrier family 2 member 4)
- Ide (insulin degrading enzyme)
- Antxr2 (ANTXR cell adhesion molecule 2)
- Faslg (Fas ligand)

Genes annotated directly: located in, ISO (124):
- Hyal2 (hyaluronidase 2)
- Pdpn (podoplanin)
- Adgre1 (adhesion G protein-coupled receptor E1)
- Chrna7 (cholinergic receptor nicotinic alpha 7 subunit)
- Lamp1 (lysosome associated membrane protein 1)
- Tlr8 (toll-like receptor 8)
- Tlr4 (toll-like receptor 4)
- Itgb1 (integrin subunit beta 1)
- Flt3 (Fms related receptor tyrosine kinase 3)
- Il4 (interleukin 4)
- Icam1 (intercellular adhesion molecule 1)
- P2rx7 (purinergic receptor P2X 7)
- Gypa (glycophorin A)
- Klrd1 (killer cell lectin like receptor D1)
- Tmem123 (transmembrane protein 123)
- Clec7a (C-type lectin domain containing 7A)
- Gpc4 (glypican 4)
- Fcer2 (Fc epsilon receptor II)
- Gp1ba (glycoprotein Ib platelet subunit alpha)
- Ifng (interferon gamma)
- Cdh13 (cadherin 13)
- RT1-Bb (RT1 class II, locus Bb)
- Btla (B and T lymphocyte associated)
- Gfra3 (GDNF family receptor alpha 3)
- Tlr2 (toll-like receptor 2)
- Neu3 (neuraminidase 3)
- Cd40lg (CD40 ligand)
- Il2rg (interleukin 2 receptor subunit gamma)
- Itga3 (integrin subunit alpha 3)
- Chrna4 (cholinergic receptor nicotinic alpha 4 subunit)
- Il13 (interleukin 13)
- Cr1l (complement C3b/C4b receptor 1 like)
- Gpihbp1 (glycosylphosphatidylinositol anchored high density lipoprotein binding protein 1)
- Ache (acetylcholinesterase)
- Lgals3 (galectin 3)
- Vsir (V-set immunoregulatory receptor)
- Cxcl10 (C-X-C motif chemokine ligand 10)
- Flt3lg (Fms related receptor tyrosine kinase 3 ligand)
- Scnn1a (sodium channel epithelial 1 subunit alpha)
- Scnn1b (sodium channel epithelial 1 subunit beta)
- Fcmr (Fc mu receptor)
- Ceacam1 (CEA cell adhesion molecule 1)
- Eng (endoglin)
- Sdc1 (syndecan 1)
- Kdr (kinase insert domain receptor)
- Cd27 (CD27 molecule)
- Il1r1 (interleukin 1 receptor type 1)
- F2 (coagulation factor II, thrombin)
- Tgfbr2 (transforming growth factor, beta receptor 2)
- Nrg1 (neuregulin 1)
- RT1-Ba (RT1 class II, locus Ba)
- Plg (plasminogen)
- Anxa5 (annexin A5)
- Ncam1 (neural cell adhesion molecule 1)
- Cd5 (Cd5 molecule)
- Rtbdn (retbindin)
- Robo4 (roundabout guidance receptor 4)
- Vwf (von Willebrand factor)
- Adam9 (ADAM metallopeptidase domain 9)
- Tnfrsf13b (TNF receptor superfamily member 13B)
- Icos (inducible T-cell co-stimulator)
- Rorc (RAR-related orphan receptor C)
- Mfge8 (milk fat globule EGF and factor V/VIII domain containing)
- B2m (beta-2 microglobulin)
- Cxcl12 (C-X-C motif chemokine ligand 12)
- Vpreb1a (V-set pre-B cell surrogate light chain 1A)
- Ace (angiotensin I converting enzyme)
- Alcam (activated leukocyte cell adhesion molecule)
- Clptm1 (CLPTM1 regulator of GABA type A receptor forward trafficking)
- Nlgn1 (neuroligin 1)
- Cd74 (CD74 molecule)
- L1cam (L1 cell adhesion molecule)
- Il17a (interleukin 17A)
- Fcgr2a (Fc gamma receptor 2A)
- Tnfsf13 (TNF superfamily member 13)
- Antxr1 (ANTXR cell adhesion molecule 1)
- Dlk1 (delta like non-canonical Notch ligand 1)
- Serpina5 (serpin family A member 5)
- Itgam (integrin subunit alpha M)
- Ca4 (carbonic anhydrase 4)
- Tnfrsf14 (TNF receptor superfamily member 14)
- RT1-Db1 (RT1 class II, locus Db1)
- Fgg (fibrinogen gamma chain)
- Gsr (glutathione-disulfide reductase)
- Il6 (interleukin 6)
- Spa17 (sperm autoantigenic protein 17)
- Enox2 (ecto-NOX disulfide-thiol exchanger 2)
- Heg1 (heart development protein with EGF-like domains 1)
- Chrnb2 (cholinergic receptor nicotinic beta 2 subunit)
- F3 (coagulation factor III, tissue factor)
- Aqp4 (aquaporin 4)
- Ctsk (cathepsin K)
- Tnfrsf22 (tumor necrosis factor receptor superfamily, member 22)
- Cd8b (CD8 subunit beta)
- Klrb1b (killer cell lectin-like receptor subfamily B member 1B)
- Epha5 (EPH receptor A5)
- Cr2 (complement C3d receptor 2)
- Ly6g6c (lymphocyte antigen 6 family member G6C)
- Atp1b2 (ATPase Na+/K+ transporting subunit beta 2)
- Cd36 (CD36 molecule)
- Cd83 (CD83 molecule)
- B4galt1 (beta-1,4-galactosyltransferase 1)
- Ldlr (low density lipoprotein receptor)
- St14 (ST14 transmembrane serine protease matriptase)
- Cd36l1 (CD36 molecule like 1)
- Itga4 (integrin subunit alpha 4)
- Slc4a3 (solute carrier family 4 member 3)
- Crlf2 (cytokine receptor-like factor 2)
- Pdgfra (platelet derived growth factor receptor alpha)
- Cd59b (CD59b molecule)
- LOC134481532 (low affinity immunoglobulin gamma Fc region receptor III)
- Ccr4 (C-C motif chemokine receptor 4)
- Ccl19 (C-C motif chemokine ligand 19)
- Siglece (sialic acid binding Ig-like lectin E)
- Fga (fibrinogen alpha chain)
- Prss8 (serine protease 8)
- Spam1 (sperm adhesion molecule 1)
- Scnn1g (sodium channel epithelial 1 subunit gamma)
- Cd33 (CD33 molecule)
- Ly75 (lymphocyte antigen 75)
- Itga6 (integrin subunit alpha 6)
- Clcn3 (Cl-/H+ antiporter 3)
- LOC134486712 (platelet glycoprotein 4-like)
- Cd69 (Cd69 molecule)

Genes annotated directly: is active in, IBA (106):
Adam1b, Skint8, Clec2h, Btnl12, Btnl4, Prlr, Btnl2, Ccr10, Cd248, Ccr9, Ceacam9, Skint10, Sele, Clec4e, ENSRNOG00000069757, Mog, Slamf8, RT1-A2, C10h17orf99, Il23r, Clec4a, Raet1l, Cd209f, Adam26a, Gfra2,
Clec2d2l2, Ceacam12, RT1-M6-2, Adam1a, Clec4g, Cd3g, Asgr2, Fcrl2, Skint1, Clec2d2, Clec4d, Cd3d, ENSRNOG00000067562, Mr1, Csf3r, H2-m10.6l, Fcrlb, Asgr1, Fcrla, Cd209e, Psg19, Il3ra, Raet1ll1, Adam34l, Ackr2,
Clec4b2, Vstm5, Cxcr1, Clec10a, LOC120098290, H60al, Cd244l1, ENSRNOG00000063827, Ccrl2, Il4r, Lepr, Adam21, Gfral, RT1-A, Lifr, Cd209a, Cxcr2, Clec4a3, Ceacam15l1, Fcgrt, Clec2d2l3, Ccr8, Cd209al3, LOC102550682, Ackr3,
Hepacam, LOC120093164, Clec2g, Cd207, Il11ra1, Crlf1, Btnl9, Cd209fl1, Ceacam11, Mpl, Clec2dl1, Slamf9, Azgp1, Ghr, Adam34, Adam25, RT1-M2, Ceacam3, Il9r, Csf2rb, Ccr3, Slamf6, Ccr1l1, Cx3cr1, Il6r,
Gfra4, Clec4f, Btnl10, RT1-M1-5, Clec2d2l1, Btn1a1

Genes annotated directly: is active in, IBA | located in, IEA; ISO (27):
- Il2ra (interleukin 2 receptor subunit alpha)
- Mill1 (MHC I like leukocyte 1)
- Cd3e (CD3 epsilon subunit of T-cell receptor complex)
- Ccr6 (C-C motif chemokine receptor 6)
- Mill2 (MHC I like leukocyte 2)
- Tnfrsf11a (TNF receptor superfamily member 11A)
- P4hb (prolyl 4-hydroxylase subunit beta)
- Pdcd1 (programmed cell death 1)
- Cd40 (CD40 molecule)
- Rs1 (retinoschisin 1)
- Il12rb1 (interleukin 12 receptor subunit beta 1)
- Tfrc (transferrin receptor)
- Il12rb2 (interleukin 12 receptor subunit beta 2)
- Ctla4 (cytotoxic T-lymphocyte-associated protein 4)
- Cd226 (CD226 molecule)
- Ms4a1 (membrane spanning 4-domains A1)
- Prnd (prion like protein doppel)
- Adgra3 (adhesion G protein-coupled receptor A3)
- Ccr7 (C-C motif chemokine receptor 7)
- Vtcn1 (V-set domain containing T cell activation inhibitor 1)
- Slamf1 (signaling lymphocytic activation molecule family member 1)
- Il31ra (interleukin 31 receptor A)
- Tnfrsf13c (TNF receptor superfamily member 13C)
- Cd1d1 (CD1d1 molecule)
- Sema7a (semaphorin 7A (John Milton Hagen blood group))
- Cd79a (CD79a molecule)
- Cd2 (Cd2 molecule)

Genes annotated directly: is active in, ISO (8):
- Adgre5 (adhesion G protein-coupled receptor E5)
- Cfh (complement factor H)
- Entpd1 (ectonucleoside triphosphate diphosphohydrolase 1)
- Itgb2 (integrin subunit beta 2)
- Lrp1 (LDL receptor related protein 1)
- Nt5e (5' nucleotidase, ecto)
- Tcn2 (transcobalamin 2)
- Thbd (thrombomodulin)

Genes annotated directly: is active in, ISO | located in, ISO (4):
- Anpep (alanyl aminopeptidase, membrane)
- Cd44 (CD44 molecule)
- Cd55 (CD55 molecule (Cromer blood group))
- Enpep (glutamyl aminopeptidase)

Genes annotated directly: is active in, IBA | located in, ISS; ISO (4):
- Ccr5 (C-C motif chemokine receptor 5)
- Efna5 (ephrin A5)
- Enpp3 (ectonucleotide pyrophosphatase/phosphodiesterase 3)
- Thy1 (Thy-1 cell surface antigen)

Shown not to apply (2):
- App (amyloid beta precursor protein): located in, ISO
- Hyal2 : located in, ISO

Further genes annotated to more specific terms (8):
Lct Slc38a1 Abcg2 Abcb1b Apoe Abcc4 Arsa Slc7a5
